Organism: Homo sapiens
Source: Enrichr library PFOCR Pathways 2023
Set type: genes read from a pathway figure of a published paper
Resource: https://pfocr.wikipathways.org/

Genes (9):
- FGF2 (fibroblast growth factor 2)
- MSN (moesin)
- KRAS (KRas proto-oncogene, GTPase)
- GSN (gelsolin)
- MEF2D (myocyte enhancer factor 2D)
- TGFB2 (transforming growth factor beta 2)
- EGR2 (early growth response 2)
- PLAT (plasminogen activator, tissue type)
- SOS2 (SOS Ras/Rho guanine nucleotide exchange factor 2)

Gene list: PMC5832166 F7
Study: PMC5832166
